# UBTF_ENCODE

Organism: Homo sapiens
Source: Enrichr library ENCODE and ChEA Consensus TFs from ChIP-X
Set type: target genes near binding peaks of a transcription factor in ChIP experiments

Genes (1631):
ABCB10, ABCC4, ABCD3, ABHD12, ABHD15, ABHD17B, ABHD17C, ABHD5, ACER3, ACSL1, ACSL3, ACTG1, ACTN1, ACTR1A, ACVR1B, ACVR2A, ACVR2B, ADAM10, ADAM15, ADAP1, ADCK2, ADCY9, ADORA2B, ADSS2, AEBP2,
AFF1, AFF4, AFG2B, AFG3L2, AGAP3, AGFG1, AGGF1, AGO4, AGPAT5, AHCTF1, AHCYL2, AHDC1, AHNAK, AKAP9, AKR7A2, ALDH9A1, ALDOA, ALG5, AMD1, AMFR, ANAPC13, ANKMY2, ANKRD13A, ANKRD33B, ANKRD37,
ANKRD40, ANKRD44, ANKRD50, ANKRD52, ANP32A, ANP32B, AP1AR, AP1S2, AP3B1, AP3S1, AP4S1, APAF1, APC, APPL2, ARF3, ARF4, ARF6, ARFGAP2, ARFGEF1, ARFGEF2, ARHGAP12, ARHGAP21, ARHGAP26, ARHGEF1, ARHGEF25,
ARID1A, ARID1B, ARID2, ARID4A, ARID4B, ARIH1, ARL2BP, ARPC1B, ARPC5L, ASAH1, ASF1A, ASPH, ASPM, ASXL2, ATAD2, ATAD2B, ATG12, ATG2A, ATL1, ATL2, ATL3, ATMIN, ATOSA, ATP10D, ATP11B,
ATP13A2, ATP1A1, ATP1B3, ATP23, ATP2A2, ATP2A3, ATP6V1G1, ATPAF1, ATXN1, ATXN7, ATXN7L3B, AUH, AVEN, AXIN1, B3GLCT, B4GALNT1, B4GALT1, BAG5, BAHCC1, BAHD1, BAZ1A, BAZ2B, BBIP1, BBOF1, BBX,
BCL10, BCL11A, BCL2, BCL2L11, BCL7A, BCL7C, BEND3, BET1L, BHLHE40, BICDL1, BLTP3A, BMI1, BMP1, BMPR1A, BMPR2, BOD1L1, BORCS5, BRD3, BRPF3, BRWD1, BTG1, BZW2, C2CD2L, CAB39, CABLES2,
CACNA1G, CAMK1D, CAMSAP2, CAMTA1, CAPN2, CAPZA2, CAPZB, CARHSP1, CARMIL1, CARMIL3, CASC3, CASD1, CASKIN2, CASP3, CBFA2T2, CBFB, CBLB, CBLL1, CBLN3, CBX1, CBX2, CBX4, CBX6, CCDC107, CCDC134,
CCDC142, CCDC50, CCDC69, CCDC71L, CCDC85B, CCDC88A, CCDC88C, CCDC92, CCL25, CCNA2, CCNC, CCND2, CCNE1, CCNJ, CCNK, CCNO, CCNYL1, CCSAP, CCSER2, CD47, CD55, CDAN1, CDC42BPA, CDC42SE2, CDC73,
CDK13, CDK17, CDK2AP1, CDK5R1, CDK5RAP1, CDK6, CDK9, CDKN1B, CDKN2C, CDS2, CDV3, CEBPB, CEBPD, CEBPG, CEMIP2, CENPV, CEP350, CEP57, CEP63, CEP76, CEPT1, CERK, CERS2, CERT1, CFL1,
CGGBP1, CHD4, CHKA, CHPF, CHPT1, CHST11, CHSY1, CIB1, CIC, CITED4, CKAP4, CLCC1, CLCF1, CLCN2, CLCN3, CLCN5, CLIC4, CLIP1, CLIP2, CLTC, CMTM3, CMTM4, CMTM7, CNDP2, CNNM3,
CNOT11, CNOT2, CNOT4, CNOT6L, CNPPD1, COA8, COMTD1, COQ10B, CORO1C, CORO7, COX4I1, CPEB2, CPEB3, CPEB4, CPNE2, CPQ, CPSF3, CPSF6, CPSF7, CREB1, CRK, CRPPA, CRTC3, CSF1, CSK,
CSNK1E, CSNK1G3, CSRNP1, CSRNP2, CTCF, CTNNB1, CTNNBIP1, CTSB, CTU2, CUL1, CUL3, CUL4A, CUX1, CWC27, CYB561, CYFIP1, CYSTM1, DAAM1, DAG1, DAPK2, DBF4, DCAF10, DCAF5, DCAF6, DCAKD,
DCBLD1, DCBLD2, DCUN1D1, DCUN1D2, DDHD1, DDHD2, DDI2, DDX51, DDX6, DEDD, DEF6, DEK, DENND1A, DENND1B, DENND6A, DESI2, DGCR2, DGCR8, DHCR24, DHRS13, DHX15, DICER1, DIDO1, DIP2B, DIS3L,
DLD, DLEU2, DLG1, DMAC2L, DMXL1, DNA2, DNAAF1, DNAJB14, DNAJB2, DNAJC1, DNAJC2, DNAJC21, DNAJC3, DNM1L, DNMBP, DNMT3A, DOCK11, DOCK8, DONSON, DOP1A, DPF3, DPY19L1, DPY19L4, DRAM2, DRAP1,
DSTYK, DTWD2, DTX4, DUSP1, DUSP10, DUSP16, DUSP5, DUSP7, DUT, DVL3, DYNC2I2, DYNLL1, DYRK1A, DYRK2, E2F3, E2F5, E2F7, E2F8, EBF4, EBPL, ECI1, ECPAS, EDEM1, EEA1, EEF2K,
EEF2KMT, EEIG1, EEIG2, EFHD2, EFR3B, EGR1, EGR2, EHD1, EI24, EID1, EIF1AX, EIF1B, EIF2A, EIF2AK4, EIF2B3, EIF2B5, EIF4E2, EIF4EBP2, EIF4G2, EIF4G3, EIF5B, ELAC1, ELAVL1, ELL2, ELOA,
ELOVL6, EMC8, EME2, EML5, ENDOD1, ENHO, ENOPH1, ENTPD5, EP300, EP400, EPB41L2, EPC2, EPM2AIP1, EPS15, ERBIN, ERI2, ERMP1, ERN1, ERP29, ERP44, ESPN, ETNK1, ETS2, EVA1B, EXOC6B,
EXOSC3, EXOSC6, EXOSC7, EXOSC8, EXTL3, EZR, F2R, FA2H, FAF1, FAM117B, FAM120A, FAM120AOS, FAM133B, FAM216A, FAM3C, FAM43A, FAM53B, FAM76B, FAM89A, FANCM, FASN, FBXL14, FBXL17, FBXL20, FBXL6,
FBXO11, FBXO21, FBXO22, FBXO28, FBXO4, FBXO45, FBXW4, FBXW7, FBXW8, FDX1, FEM1B, FEM1C, FGD6, FGFBP3, FGFR3, FGFRL1, FHIP2B, FKBP3, FKBP4, FKBP5, FLVCR1, FMNL1, FMR1, FNBP1, FNBP4,
FNTA, FOSL2, FOXD2, FOXJ2, FOXJ3, FOXK1, FOXO1, FOXO3, FOXP4, FRAT1, FRAT2, FRS2, FRS3, FUT8, FZD5, FZD7, GADD45A, GALNT4, GALNT7, GARS1, GART, GAS2L1, GATAD1, GATAD2A, GCH1,
GCLC, GCLM, GCN1, GDPD5, GDPGP1, GEMIN7, GFOD1, GFOD2, GGPS1, GIT2, GKAP1, GLG1, GLMN, GLRX3, GLRX5, GLS, GLUD1, GLUL, GLYR1, GNA13, GNAI2, GNB1, GNG10, GNG12, GNL3,
GNPDA2, GNPTAB, GOLM2, GORASP2, GPAT3, GPAT4, GPBP1, GPCPD1, GPD2, GPHN, GPN3, GPX4, GRAMD1A, GRHL1, GRK2, GRK4, GRK6, GRSF1, GSDMD, GSK3A, GSK3B, GSR, GSTCD, GSTZ1, GTF2A1,
GTF2A2, GTPBP1, GYG1, H2AC12, H2AC4, H2AC7, H2AX, H2BC12, H2BC7, H2BC9, H3-3A, H3C1, H3C10, H3C2, H3C4, H3C7, H4C1, H6PD, HABP4, HACD2, HACE1, HASPIN, HAT1, HCN2, HDDC2,
HEATR6, HECTD1, HECTD2, HEG1, HELQ, HERC4, HERPUD2, HES6, HES7, HEY2, HIP1R, HIPK1, HIPK3, HIVEP1, HLX, HMCES, HMGB1, HMGN1, HMGN2, HMGXB4, HNRNPA3, HNRNPAB, HNRNPD, HNRNPDL, HNRNPH3,
HNRNPK, HNRNPLL, HNRNPU, HNRNPUL1, HNRNPUL2, HOMER1, HOMER3, HP1BP3, HPRT1, HPS6, HRC, HSDL1, HSPBAP1, HUS1, HYCC1, IARS2, ICA1L, ICMT, ID3, IDH1, IDH2, IER5, IER5L, IFNGR1, IGF1R,
IKBIP, IL10RB, IL17RA, IL6R, IL6ST, ILKAP, IMPA2, INHBE, INKA1, INO80D, INPPL1, INTS10, INTS12, INTS8, INVS, IQCB1, IQCE, IQGAP1, IRAK2, IRF1, IRF2, IRF2BP1, IRF2BP2, IRF2BPL, IRS2,
ISY1, ITCH, ITGAV, ITGB1BP1, ITM2B, ITM2C, ITPKA, ITPR1, ITPR2, ITPRID2, ITSN2, IZUMO1, JADE2, JAK2, JDP2, JMJD6, JOSD1, JUND, KAT2B, KAT6A, KAT6B, KATNBL1, KBTBD2, KBTBD7, KBTBD8,
KCMF1, KCNH2, KCTD18, KCTD20, KCTD6, KDELR1, KDM2A, KDM2B, KDM3B, KDM4B, KDM5B, KDM6A, KDM7A, KEAP1, KHDRBS1, KHNYN, KIAA1549, KIF1B, KLF10, KLF13, KLF5, KLHL12, KLHL2, KLHL23, KLHL28,
KLHL36, KLHL42, KMT2C, KMT5B, KPNA3, KPNA4, KPNB1, KRAS, KSR1, KYAT3, L2HGDH, L3MBTL3, LARP1B, LASP1, LBR, LDB1, LEMD2, LEMD3, LEO1, LGR4, LIMD1, LIN54, LIN9, LLGL2, LMNB1,
LMO4, LNPEP, LOC81691, LONRF1, LPCAT4, LPIN1, LRBA, LRCH3, LRFN4, LRIG2, LRP11, LRP6, LRP8, LRPAP1, LRRC41, LRRC58, LRRC75A, LRRC8A, LRRC8B, LRRC8C, LRRC8D, LRRK1, LSM11, LSM14A, LUZP1,
MACF1, MACO1, MACROH2A1, MAD2L1, MAFF, MAFG, MALT1, MAML1, MAML3, MAN1A1, MAN1A2, MAN2A1, MAN2A2, MANBAL, MAP2K1, MAP2K3, MAP2K4, MAP3K1, MAP3K20, MAP3K3, MAP3K4, MAP3K5, MAP4, MAP4K3, MAP4K5,
MAP7D1, MAPK9, MAPKAPK2, MAPKAPK5, MARCHF3, MARCHF5, MARCHF7, MARCKSL1, MARK2, MARS2, MAZ, MBOAT1, MBOAT2, MBTD1, MBTPS2, MCAT, MCM6, MCU, MDP1, MED12, MED13, MED13L, MED14, MED26, MEF2A,
METAP1, METTL23, MEX3B, MEX3C, MFF, MFSD11, MFSD6, MGAT2, MGAT4B, MGME1, MIB1, MIER3, MINDY1, MINDY3, MINPP1, MIR210, MIR2861, MIR3960, MIR760, MIR762, MIRLET7I, MKI67, MKLN1, MLF2, MLH1,
MLXIP, MLYCD, MMAA, MMS19, MOB1B, MOB2, MOB3B, MON2, MPC1, MPC2, MPRIP, MRPL13, MRPL48, MRPL57, MRPL58, MRPS18C, MRPS24, MRPS30, MRPS34, MSANTD2, MSH6, MSL1, MSL2, MTBP, MTFR1L,
MTSS2, MXD4, MXI1, MYB, MYBL2, MYC, MYL12A, MYO19, MYO1C, MYO6, N4BP1, N4BP2, N4BP3, NAA15, NAA16, NAA25, NAA30, NAB2, NACC1, NAIF1, NANOS1, NCAPG, NCBP2, NCK1, NCKAP1,
NCKIPSD, NCOA2, NCOA7, NCOR2, NDEL1, NDFIP1, NDFIP2, NECTIN1, NEDD4L, NENF, NEURL4, NFAT5, NFATC3, NFE2L2, NFIX, NFKB1, NFKBIA, NFS1, NFYB, NGLY1, NHERF1, NIBAN1, NIN, NIPA2, NIPBL,
NIPSNAP2, NLN, NLRX1, NME3, NMRK1, NOA1, NOC4L, NOCT, NOP14, NOS1AP, NOTCH2, NPEPPS, NPHP3, NR2C1, NR2C2, NR2F6, NRARP, NRDC, NRF1, NSL1, NSMCE4A, NUDT16, NUDT18, NUDT3, NUDT4,
NUP153, NUP210, NUP50, NXN, OGFOD2, OPN3, ORAI1, OSBPL2, OSBPL3, OSBPL8, OSER1, OSTF1, OTUD1, OTUD3, OTUD4, OTUD7B, OXCT1, OXSM, PACS2, PACSIN2, PAN3, PANK1, PANK2, PANK3, PANK4,
PANX1, PAPSS1, PAQR8, PARP2, PATZ1, PAXBP1, PBRM1, PBX3, PCBD2, PCBP1, PCBP2, PCGF2, PCID2, PCM1, PCMTD1, PCNX1, PCYT1A, PDCD7, PDE12, PDE3B, PDIA3, PDK3, PDLIM5, PDLIM7, PDPR,
PELI1, PER2, PEX11B, PFKFB3, PFN2, PGLS, PHC3, PHF2, PHF20L1, PHF21A, PHIP, PHLDA1, PHLDB1, PHLPP1, PHTF2, PI4K2B, PIAS2, PIAS3, PIEZO1, PIF1, PIGL, PIGV, PIGW, PIH1D2, PIK3R1,
PIKFYVE, PIM3, PINK1, PIP4K2A, PIP4K2B, PIP5K1B, PITPNC1, PKN2, PKNOX1, PLEKHA3, PLEKHF2, PLEKHM2, PLEKHM3, PLEKHO1, PLXND1, PNPLA2, PNRC2, POC1B, POLK, POLR2B, POLR2H, POM121, POMT2, PON2, POU4F1,
PPARGC1B, PPFIBP1, PPM1B, PPM1E, PPP1CC, PPP1R2, PPP1R3E, PPP1R9B, PPP2R3C, PPP2R5A, PPP3CA, PPP3CB, PPP4R1, PPTC7, PREP, PRIMPOL, PRKAR2A, PRKAR2B, PRKCA, PRKCE, PRORP, PROS1, PRR12, PRUNE1, PRXL2C,
PSAT1, PSEN2, PSMA4, PSMA7, PSMC2, PSMD14, PSMD3, PSMG2, PSTPIP2, PTBP2, PTBP3, PTCH1, PTEN, PTGR3, PTK2, PTMA, PTMS, PTP4A1, PTP4A2, PTPMT1, PTPN2, PTPN9, PTPRJ, PTPRU, PTRH2,
PTTG1IP, PURA, PURB, PWWP2A, PXK, PXN, PXYLP1, RAB10, RAB11FIP2, RAB2A, RAB31, RAB43, RAB5A, RAB5B, RAB6A, RABEP1, RAC1, RAF1, RAI1, RALGAPA1, RALGDS, RALGPS1, RALY, RANBP3, RANBP9,
RAP1GDS1, RASA1, RASA2, RASA3, RASAL2, RASIP1, RASSF3, RB1, RB1CC1, RBBP4, RBBP6, RBM27, RBM6, RCN2, RCOR1, RCOR2, RCOR3, RDH10, RDX, RELT, REPS1, RERE, REST, RETREG2, REV1,
RFX7, RGCC, RGS10, RHOA, RHOG, RHOQ, RHOT1, RIC8A, RICTOR, RIF1, RING1, RMI1, RMRP, RNASET2, RNF10, RNF103, RNF11, RNF141, RNF146, RNF149, RNF166, RNF169, RNF19A, RNF19B, RNF2,
RNF216, RNF38, RNF6, RNPEP, RNPEPL1, ROCK2, ROMO1, RPAP2, RPL36AL, RPL7, RPPH1, RPS6KA3, RPS6KA4, RRBP1, RREB1, RRP15, RSPH3, RTN3, RTN4, RTN4RL1, RUFY2, RWDD1, RXYLT1, RYBP, RYK,
SAC3D1, SAMD1, SAP130, SAP30L, SAPCD2, SAR1A, SAT1, SAV1, SCAF11, SCAF4, SCAF8, SCAND1, SCAP, SCARB2, SCARNA13, SCRT2, SCYL1, SDC1, SDHAF2, SEC24A, SEC24B, SEC63, SECISBP2L, SELENOO, SELENOT,
SEM1, SEMA3F, SEMA4C, SENP2, SENP6, SEPTIN5, SEPTIN6, SEPTIN8, SERINC5, SERP1, SERTAD2, SESN2, SETD2, SETD3, SETD5, SETD7, SGPL1, SGTB, SH2B3, SH3KBP1, SH3RF1, SHB, SHLD2, SHOC2, SHOX2,
SIAH2, SIK2, SIRT1, SIX5, SKA3, SKI, SKIDA1, SKP1, SLAIN2, SLC11A2, SLC12A2, SLC12A4, SLC12A7, SLC15A4, SLC22A15, SLC22A23, SLC25A10, SLC25A25, SLC25A33, SLC25A36, SLC25A37, SLC25A40, SLC27A4, SLC2A1, SLC2A8,
SLC30A1, SLC35A3, SLC35B2, SLC35D1, SLC35E3, SLC37A4, SLC39A8, SLC43A1, SLC44A1, SLC45A3, SLC49A4, SLC4A11, SLC52A2, SLC66A1, SLC6A8, SLC6A9, SLC7A6, SLC9D1, SLMAP, SLTM, SMAD3, SMAD4, SMAD5, SMAD7, SMAP1,
SMARCA2, SMARCA5, SMARCD2, SMARCE1, SMCHD1, SMG1, SMIM3, SMNDC1, SMOX, SMPD1, SMPD3, SMURF2, SMYD2, SNHG10, SNRK, SNRPB, SNTB2, SNW1, SNX13, SNX18, SNX33, SNX5, SNX9, SOCS3, SOCS5,
SOCS6, SOCS7, SON, SORBS1, SOS1, SOS2, SPAST, SPEN, SPHK1, SPIRE2, SPPL2A, SPRED1, SPRY4, SPRYD7, SPSB1, SPTLC2, SRCIN1, SREK1IP1, SRF, SRM, SRRM1, SRSF2, SS18, SS18L1, SSBP2,
SSBP3, SSH1, ST3GAL1, STAG1, STAG2, STAT5A, STAT5B, STAU2, STIM2, STIMATE, STK10, STK24, STOX1, STRIP2, STRN3, STT3B, STX6, STXBP1, STXBP5, SUFU, SUMO1, SUPT16H, SURF4, SUSD1, SUSD6,
SYK, SYNC, SYNGR2, SYNRG, SYPL1, SZRD1, TAB2, TACC1, TAF10, TAF4B, TAF5, TAF5L, TAPT1, TASOR, TATDN2, TATDN3, TBC1D12, TBC1D20, TBC1D5, TBC1D7, TBC1D8, TBCA, TBCC, TBL1XR1, TBPL1,
TCF12, TCTA, TDRD3, TECPR1, TENT5C, TERC, TESK2, TESMIN, TEX2, TFDP2, TFEB, TGFBR1, THAP1, THAP11, THAP2, TIAL1, TICRR, TIPARP, TLE3, TLE4, TLE5, TLK2, TLNRD1, TM7SF3, TM9SF3,
TMA16, TMBIM1, TMCO4, TMED2, TMED7, TMEM116, TMEM121B, TMEM123, TMEM131, TMEM131L, TMEM158, TMEM165, TMEM198, TMEM229B, TMEM60, TMEM64, TMEM65, TMF1, TMPO, TMTC4, TNK2, TNPO1, TOB1, TOGARAM1, TOP1,
TOP2B, TOR1AIP1, TOR1AIP2, TP53BP2, TP53I13, TP53INP1, TP53INP2, TP53RK, TPRN, TPT1, TRAF3, TRAFD1, TRAM1, TRAPPC8, TRIB1, TRIB2, TRIM11, TRIM24, TRIM33, TRIM65, TRIM8, TRMT1, TRMU, TRNP1, TRPM4,
TRPM7, TSC22D2, TSC22D3, TSEN54, TSHZ1, TSLIG1, TSLIG3C, TSPAN14, TSPAN5, TTC17, TTC19, TTC7A, TTC7B, TTC9C, TTLL11, TUBB4B, TUT4, TUT7, TWSG1, TXNDC11, TXNDC5, TXNDC9, TYRO3, TYW5, UAP1,
UBALD1, UBAP2L, UBE2A, UBE2D1, UBE2D2, UBE2D3, UBE2E1, UBE2E3, UBE2I, UBE2J1, UBE2K, UBE2N, UBE2O, UBE2Q2, UBE3A, UBN1, UBTD1, UBTF, UBXN2A, UCK2, UGDH, UIMC1, ULK1, UNG, UPF1,
UQCRH, USB1, USF2, USP1, USP24, USP25, USP28, USP3, USP30, USP47, USP6NL, USP7, USP9X, UTP18, VAMP1, VAMP5, VAMP8, VASP, VAT1, VAV2, VCP, VDAC1, VDAC3, VEGFA, VEZF1,
VEZT, VKORC1L1, VMP1, VPS36, VPS37D, VPS4A, VPS54, VPS9D1, VRK2, VSIG10, VWA8, WAPL, WASL, WBP4, WDR20, WDR26, WDR5, WDR53, WDR82, WEE1, WHAMM, WNK1, WWC2, XBP1, XPO4,
XPO6, XRCC3, XXYLT1, YAF2, YBX3, YIPF6, YKT6, YLPM1, YOD1, YPEL1, YTHDF2, YWHAB, YY1, ZBTB1, ZBTB14, ZBTB25, ZBTB39, ZBTB42, ZBTB48, ZBTB7A, ZBTB8A, ZC3H12C, ZC3H15, ZC3H18, ZC3H7B,
ZC3HAV1, ZCCHC2, ZCCHC24, ZCCHC8, ZDHHC14, ZDHHC17, ZDHHC18, ZDHHC2, ZDHHC20, ZDHHC21, ZDHHC3, ZEB1, ZFAND5, ZFC3H1, ZFHX3, ZFP36L2, ZFP91, ZFX, ZFYVE21, ZMIZ1, ZMYM2, ZMYND11, ZNF212, ZNF236, ZNF276,
ZNF281, ZNF282, ZNF318, ZNF319, ZNF346, ZNF395, ZNF398, ZNF451, ZNF496, ZNF574, ZNF592, ZNF598, ZNF622, ZNF623, ZNF629, ZNF655, ZNF664, ZNF703, ZNF746, ZNF771, ZNF777, ZNF786, ZNF800, ZNF839, ZNHIT2,
ZNRF1, ZNRF2, ZSWIM6, ZSWIM7, ZXDC, ZYG11B
